# Delavirdine

Organism: Homo sapiens
Source: Harmonizome dataset HMDB Metabolites of Enzymes
Set type: metabolite
Association: protein-metabolite associations by manual literature curation
Measurement: association by literature curation

Genes (8):
CYP1A2, CYP2C19, CYP2C8, CYP2C9, CYP2D6, CYP3A4, CYP3A5, CYP3A7

Link: http://www.hmdb.ca/metabolites/HMDB14843
